SNHG22 (small nucleolar RNA host gene 22)
Homo sapiens, LncTarD

Positively regulated targets (5):
- E2F3 (E2F transcription factor 3): Colorectal cancer, ceRNA(miR-128-3p), cancer progression(+); PMID 34368861
- Gal-1: Epithelial ovarian cancer, ceRNA(miR-2467), chemoresistance(+); PMID 31581131
- HMGA1 (high mobility group AT-hook 1): Gastric cancer, ceRNA(miR-361-3p), prognosis;cell proliferation(+);cell migration(+);cell invasion(+);angiogenesis(+);apoptosis process(-);WNT/beta-catenin signaling pathway(+); PMID 33364835
- LGALS1 (galectin 1): Epithelial ovarian cancer, ceRNA(miR-2467), chemoresistance(+); PMID 31581131
- NKIRAS2 (NFKB inhibitor interacting Ras like 2): Osteosarcoma, ceRNA(miR-4492), cancer progression(+);cell migration(+);cell proliferation(+);epithelial to mesenchymal transition(+); PMID 32950969
